Cell type: EBV+ B lymphoma cell, Liver, Lymphoma
Species: Homo sapiens
Database: CellMarker 2.0
Cell Ontology: CL:0001064
Papers: Verotoxin targets lymphoma infiltrates of patients with post-transplant lymphoproliferative disease. Leukemia research 2000 (PMID 10996204)
Tissue: Liver
Condition: Lymphoma

Marker genes (1):
- CD77: experiment (PMID 10996204)
